Organism: Homo sapiens
Source: DisGeNET, all sources
Class: Neoplastic Process

Score below 0.1, mostly text-mined (20):
ERCC1 SMUG1 AKT1 ATF1 CEACAM5 EGFR ERBB2 KRAS PIK3CA PIK3CB PIK3CD PIK3CG MAP2K7 TFF3 TFPI VEGFA UGT1A1 MIR150 MIR194-1 MIR204

Disease: Cervix carcinoma recurrent
UMLS: C0278579
